# vesicle organization

Organism: Mus musculus
Source: Gene Ontology annotations
Aspect: biological process
Further genes annotated only to more specific terms: 356
Evidence codes: IBA biological aspect of ancestor; IDA direct assay; IEA electronic annotation; IMP mutant phenotype; ISO sequence orthology; ISS sequence or structural similarity

A process that is carried out at the cellular level which results in the assembly, arrangement of constituent parts, or disassembly of a vesicle.

Genes annotated directly (16):
- Als2 (alsin Rho guanine nucleotide exchange factor): acts upstream of or within, IDA PMID:16085057
- Cadps (Ca2+-dependent secretion activator): acts upstream of or within, IMP (occurs in adrenal medulla chromaffin cell; occurs in adrenal gland) PMID:15820695
- Cav2 (caveolin 2): involved in, IEA; ISO
- Cd2ap (CD2-associated protein): involved in, ISO
- Fbxo5 (F-box protein 5): acts upstream of or within, IDA (occurs in oocyte) PMID:17190794
- Fnbp1l (formin binding protein 1-like): involved in, ISO
- Plekhf1 (pleckstrin homology and FYVE domain containing 1): involved in, IEA; ISO
- Prcd (photoreceptor disc component): acts upstream of or within, IMP PMID:31628458
- Sar1a (secretion associated Ras related GTPase 1A): involved in, IBA
- Sar1b (secretion associated Ras related GTPase 1B): involved in, IBA
- Snx10 (sorting nexin 10): involved in, IBA
- Snx11 (sorting nexin 11): involved in, ISS; IBA; IEA; ISO
- Sort1 (sortilin 1): involved in, IMP (occurs in adipocyte; part of Golgi to plasma membrane transport) PMID:15992544; IBA; IEA; ISO
- Syt1 (synaptotagmin I): involved in, IEA; ISO
- Wasl (WASP like actin nucleation promoting factor): involved in, ISS; ISO
- Wdr72 (WD repeat domain 72): acts upstream of or within, IMP PMID:35181734

Genes annotated directly: involved in, IEA (4):
Ap3d1, Stx12, Stx7, Tbc1d20

Identifier: GO:0016050
Synonyms: vesicle organisation
Parent terms: is a organelle organization
Child terms with annotated genes: phagolysosome assembly (17); vesicle budding from membrane (86); vesicle coat assembly (35); vesicle fusion (117); endosome organization (77); synaptic vesicle maturation (29); secretory granule organization (86); pigment granule organization (39); extracellular exosome assembly (1)
